RNFT2 (Homo sapiens): relations recorded in curated interaction databases

RNFT2 interacts with DDX39A (BioGRID) [PMID 32393512]; ESR2 (IntAct) [PMID 25604459].